Pathway: PID_E2F_PATHWAY
Species: Rattus norvegicus
Database: MSigDB C2, Enrichment Map gene sets
Note: members projected from human orthologs

Genes (63):
E2f7, Crebbp, Ces5a, Tyms, Tfdp2, E2f6, Cdkn1a, Smarca2, Trim28, Plau, E2f3, Atm, Casp7, Rrm2, Sirt1, E2f1, Hbp1, Cdk1, Cbx5, Cdc6, Xrcc1, Rbl2, Trrap, Rybp, Ccnd3,
Myc, Rbbp8, Ces2h, Ccne1, Tp73, Topbp1, Mcl1, Ranbp1, Prmt5, Dhfr, Cdkn1b, Rb1, Kat2a, Sp1, Cdc25a, Ces4a, Serpine1, Cdk2, Sult2a1, Orc1, Cdkn2a, Mcm3, Hic1, Mybl2, Cdkn2c,
Brca1, Apaf1, Rbl1, Uxt, Ccne2, E2f5, Wasf1, Cebpa, Ccna2, Ces1d, Hdac1, Tfe3, Yy1
